Tbx19 (T-box 19)
Mus musculus, TFLink, small- and large-scale evidence

Targets (3559):
1700012A03Rik, 1700056E22Rik, 1810024B03Rik, 1810062G17Rik, 2010315B03Rik, 2310033P09Rik, 2310057M21Rik, 2310061I04Rik, 2610318N02Rik, 3110001I22Rik, 3110070M22Rik, 4921504E06Rik, 4930404H24Rik, 4933406P04Rik, 6430548M08Rik, 6430550D23Rik, A830005F24Rik, Aacs, Aamp, Aasdhppt, Aatf, Abat, Abca17, Abca2, Abca3,
Abca4, Abcb10, Abcb6, Abcc1, Abcc10, Abcc5, Abce1, Abcf1, Abcf3, Abcg1, Abhd10, Abhd11, Abhd13, Abhd14a, Abhd14b, Abhd17a, Abhd18, Abhd4, Abhd5, Abhd6, Abitram, Abl1, Ablim2, Abraxas1, Acaa1a,
Acaa2, Acad10, Acad12, Acadl, Acadm, Acadsb, Acap2, Acap3, Acat1, Acat2, Acin1, Acmsd, Acot13, Acot2, Acot7, Acp1, Acsl3, Acsl4, Actb, Actn3, Actn4, Actr10, Actr1a, Actr3, Actr8,
Acvr1b, Adam15, Adam22, Adam23, Adam9, Adamts6, Adck5, Adi1, Adipor1, Adipor2, Adnp, Adpgk, Adprh, Adrm1, Adss1, Adss2, Afap1, Afg3l1, Afmid, Agbl5, Agfg2, Agpat1, Agrn, Agtpbp1, Agtrap,
Ahctf1, Ahcyl1, Ahcyl2, Ahsa2, Ahsg, Aifm1, Aig1, Aimp2, Aip, Airim, Akap1, Akap10, Akap11, Akap13, Akap7, Akap8, Akip1, Akirin1, Akirin2, Akna, Akr1a1, Akt1s1, Alas1, Alcam, Aldh16a1,
Aldh3a2, Aldh4a1, Aldh7a1, Aldoa, Alg1, Alg12, Alg14, Alg2, Alg5, Alg6, Alg8, Alkbh4, Alkbh5, Alms1, Alpk1, Als2cl, Alyref, Amdhd2, Amer3, Amotl2, Ampd3, Amz2, Anapc1, Anapc10, Anapc11,
Anapc13, Anapc15, Anapc16, Anapc2, Anapc4, Angel1, Angel2, Ank1, Ankef1, Ankle1, Ankrd10, Ankrd24, Ankrd26, Ankrd37, Ankrd54, Ankrd55, Ankrd6, Ankrd9, Anln, Anp32a, Anp32e, Anxa11, Anxa5, Ap1ar, Ap1m1,
Ap1s1, Ap1s3, Ap2a1, Ap2a2, Ap2b1, Ap2m1, Ap3b1, Ap3b2, Ap3d1, Ap3m2, Ap4b1, Apaf1, Apba3, Apbb2, Apbb3, Apc, Apip, Apon, Appl2, Aqp8, Arf1, Arf4, Arf6, Arfgap3, Arfip1,
Arg1, Arhgap1, Arhgap22, Arhgap24, Arhgap26, Arhgap30, Arhgap35, Arhgdia, Arhgef18, Arhgef37, Arhgef39, Arhgef9, Arid1a, Arid3b, Arid4a, Arid4b, Arih1, Arih2, Ark2c, Arl1, Arl16, Arl3, Arl6ip1, Arl8b, Armc2,
Armc6, Armc7, Armc8, Armcx5, Arnt, Arpc1a, Arpc2, Arpc4, Arpc5, Arpc5l, Arrb2, Arrdc3, Arsg, Arsk, Arv1, Asap1, Asap3, Asb15, Asb8, Ascc1, Ash1l, Ash2l, Asl, Asns, Asnsd1,
Asph, Asphd1, Asrgl1, Astn1, Asxl2, Asxl3, Atad3a, Ate1, Atf1, Atf2, Atf5, Atf6, Atf6b, Atg10, Atg13, Atg16l1, Atg2a, Atg3, Atg4b, Atg4d, Atg5, Atic, Atl3, Atm, Atn1,
Atosa, Atp11c, Atp1b1, Atp2b4, Atp5f1c, Atp5f1d, Atp5mc1, Atp5mc2, Atp5mc3, Atp5mf, Atp5mj, Atp5pb, Atp5pf, Atp5po, Atp6v0d1, Atp6v0e2, Atp6v1a, Atp6v1b2, Atp6v1c1, Atp6v1d, Atp6v1e1, Atp6v1f, Atp6v1g1, Atp6v1g2, Atp6v1h,
Atpaf1, Atpsckmt, Atxn2l, Atxn7, Atxn7l2, Atxn7l3, Atxn7l3b, Aup1, Aurka, Axdnd1, Azi2, Azin1, Azin2, B3galnt2, B3galt6, B3glct, B4galnt4, B4galt4, B4galt5, B9d1, B9d2, Babam2, Bacc1, Bad, Bag1,
Bag4, Bag5, Bag6, Bahcc1, Banp, Barx2, Batf3, Baz1b, Bbc3, Bbs7, Bbs9, Bbx, BC049762, Bcan, Bcar3, Bcas2, Bccip, Bckdha, Bcl2l1, Bcl2l12, Bcl7a, Bcl7b, Bcl7c, Bdh1, Bend5,
Bfar, Bhlhb9, Bhlhe41, Bin1, Birc2, Birc5, Birc6, Bivm, Bloc1s5, Bmal1, Bmf, Bms1, Bnip2, Bop1, Borcs8, Bpifa3, Bpnt1, Braf, Brap, Brca1, Brca2, Brd10, Brd2, Brd4, Brk1,
Brme1, Brms1, Bsg, Bsn, Btbd10, Btbd7, Btbd8, Btf3, Btf3l4, Btg2, Btg4, Btrc, Bub1, Bzw1, C1d, C8g, Ca11, Ca7, Cabin1, Cables2, Cabp1, Cacfd1, Cactin, Cacybp, Cad,
Cadm2, Cadm4, Cage1, Calcoco1, Cald1, Calr3, Calu, Caml, Camsap1, Camsap2, Camta1, Cand1, Cant1, Capn10, Capn15, Capns1, Capsl, Capza2, Capzb, Card11, Carf, Carinh, Carm1, Carnmt1, Casp2,
Castor2, Casz1, Catspere2, Cbarp, Cbl, Cblb, Cbx1, Cbx5, Cbx7, Cby1, Cc2d1a, Cc2d1b, Ccar1, Ccdc107, Ccdc12, Ccdc127, Ccdc14, Ccdc146, Ccdc150, Ccdc159, Ccdc162, Ccdc163, Ccdc167, Ccdc17, Ccdc171,
Ccdc174, Ccdc18, Ccdc181, Ccdc191, Ccdc22, Ccdc24, Ccdc30, Ccdc33, Ccdc38, Ccdc40, Ccdc43, Ccdc47, Ccdc62, Ccdc78, Ccdc87, Ccdc88c, Ccdc90b, Ccdc92, Ccdc93, Ccdc97, Cchcr1, Ccm2, Ccna2, Ccnb1, Ccnb2,
Ccne1, Ccne2, Ccnf, Ccng2, Ccni, Ccno, Ccnt2, Ccr10, Ccs, Ccser2, Cct3, Cct4, Cct5, Cd276, Cd28, Cd320, Cd47, Cd55, Cdan1, Cdc25a, Cdc26, Cdc34, Cdc42, Cdc42bpb, Cdc42se2,
Cdc50a, Cdc5l, Cdc7, Cdca3, Cdca7l, Cdca8, Cdcp1, Cdk1, Cdk10, Cdk11b, Cdk12, Cdk13, Cdk16, Cdk18, Cdk19, Cdk20, Cdk2ap2, Cdk4, Cdk5, Cdk5r2, Cdk5rap2, Cdk5rap3, Cdk8, Cdkn2a, Cdkn2d,
Cdnf, Cdpf1, Cds1, Cds2, Cdt1, Cdv3, Cebpzos, Celf4, Celsr3, Cend1, Cenpb, Cenpc1, Cenpf, Cenpi, Cenpu, Cep104, Cep112, Cep120, Cep131, Cep162, Cep170, Cep19, Cep250, Cep295, Cep350,
Cep41, Cep44, Cep57, Cep57l1, Cep63, Cep78, Cep85, Cerkl, Cert1, Cfap119, Cfap184, Cfap20dc, Cfap210, Cfap410, Cfap44, Cfap47, Cfap52, Cfap74, Cfap97, Cfdp1, Cflar, Chchd2, Chchd4, Chd2, Chd3,
Cherp, Chfr, Chga, Chic1, Chid1, Chmp2a, Chmp2b, Chmp3, Chmp5, Chmp7, Chordc1, Chp1, Chrnb2, Chst11, Chst12, Chtf18, Chtop, Ciao1, Ciao2a, Ciao3, Cic, Cilk1, Cimap3, Cipc, Cirsr,
Cisd1, Cisd2, Cisd3, Ciz1, Cklf, Cks2, Clasp1, Clcn2, Clcn3, Clcn5, Clip3, Clk1, Clk2, Clk4, Cln8, Clock, Clp1, Clpb, Clpx, Cltc, Clvs1, Clxn, Cmc1, Cmtr1, Cmtr2,
Cnbp, Cnih1, Cnih4, Cnnm2, Cnnm3, Cnot1, Cnot11, Cnot3, Cnot4, Cnot6l, Cnot8, Cnot9, Cnp, Cnppd1, Cnpy3, Cnpy4, Cnst, Cntln, Cntnap1, Cntrob, Coa4, Coa5, Coa8, Coasy, Cog2,
Cog6, Coil, Col19a1, Col28a1, Commd1, Commd5, Commd6, Commd7, Cop1, Copb2, Copg1, Cops6, Cops7a, Cops7b, Cops8, Copz1, Coq10b, Coq2, Coq8a, Coro2a, Cox14, Cox17, Cox5a, Cox5b, Cox5b-ps,
Cox6a1, Cox6c, Cox7a2l, Cpap, Cpeb3, Cped1, Cplane1, Cpm, Cpox, Cpsf1, Cpsf3, Cpsf4, Cptp, Cradd, Cramp1, Crat, Crcp, Creb1, Creld2, Cript, Crkl, Crocc, Crtc1, Crtc3, Cryba2,
Cryz, Csde1, Cse1l, Csf1, Csk, Csnk1a1, Csnk1g2, Csnk2a1, Csnk2b, Csrp1, Cstf2t, Cstf3, Ctbp1, Ctbp2, Ctdsp1, Ctdspl2, Ctnna3, Ctps1, Ctsd, Ctsf, Cttn, Cul3, Cul4a, Cul7, Cxxc1,
Cyb561, Cyb561d2, Cycs, Cyp2s1, Cyp46a1, Cyren, Cyrib, Cyth1, Cytip, Czib, D2hgdh, D3Ertd751e, D630036H23Rik, Daam1, Dact3, Dad1, Daglb, Dap, Dap3, Dapk3, Dazap1, Dbi, Dbil5, Dbndd2, Dcaf1,
Dcaf11, Dcaf12, Dcaf13, Dcaf17, Dcaf6, Dcaf8, Dclk2, Dclre1b, Dclre1c, Dcp1a, Dcp2, Dcph1, Dctn1, Dctn4, Dctn5, Ddhd2, Ddit3, Ddr1, Ddrgk1, Ddx10, Ddx11, Ddx17, Ddx25, Ddx27, Ddx39b,
Ddx41, Ddx42, Ddx46, Ddx54, Ddx56, Ddx59, Dedd2, Def6, Dennd11, Dennd2b, Dennd2c, Dennd6a, Denr, Desi2, Dffb, Dgat1, Dgcr8, Dgke, Dgkq, Dguok, Dhcr7, Dhrs11, Dhrs13, Dhrs7b, Dhx32,
Dhx33, Dhx34, Dhx37, Dhx9, Diablo, Diaph1, Dido1, Dip2a, Dis3l2, Disp2, Dixdc1, Dld, Dlg4, Dlgap4, Dll3, Dmxl2, Dna2, Dnaaf10, Dnai1, Dnai7, Dnaja1, Dnaja3, Dnajb12, Dnajb2, Dnajb5,
Dnajb6, Dnajb9, Dnajc10, Dnajc11, Dnajc13, Dnajc14, Dnajc2, Dnajc25, Dnajc5, Dnajc8, Dnajc9, Dnal1, Dnlz, Dnm1, Dnmt1, Dnttip1, Dock3, Dock7, Dock9, Dohh, Dolpp1, Donson, Dot1l, Dpf2, Dph3,
Dpy30, Drc10, Drc3, Drg1, Drosha, Dsn1, Dsp, Dst, Dtd2, Dtl, Dtwd1, Dtx2, Dtymk, Dus1l, Dus3l, Dusp22, Dux, Dvl1, Dym, Dync1li1, Dync2i1, Dynll1, Dynlt1, Dynlt2b, Dynlt3,
Dyrk1b, Dyrk3, E2f2, E2f5, E2f6, E330034G19Rik, Eapp, Echdc1, Edem2, Edem3, Edf1, Edrf1, Eed, Eef1akmt1, Eef1akmt2, Eef1d, Eef1g, Eef2, Eeig1, Efhc1, Efl1, Efna1, Egf, Ehd1, Ehmt1,
Ei24, Eid1, Eid2, Eid2b, Eif1, Eif2a, Eif2b3, Eif2b4, Eif2b5, Eif2s2, Eif3a, Eif3d, Eif3e, Eif3f, Eif3k, Eif4a2, Eif4b, Eif4e, Eif4e2, Eif4g1, Eif4h, Eif5, Eif5a, Eif5b, Elavl2,
Elavl4, Elf4, Ell, Eloc, Elof1, Elovl5, Elp1, Elp2, Elp6, Emc10, Emc6, Emg1, Eml4, Eml6, Emsy, Enc1, Enkur, Eno1, Enoph1, Enox1, Enox2, Enpp4, Entpd6, Entpd7, Entr1,
Eny2, Ep400, Epm2aip1, Eprs1, Eps15l1, Ercc2, Ercc4, Ercc5, Ercc6, Ercc6l, Erg28, Ergic3, Eri1, Eri3, Erich1, Erich3, Erlin1, Ero1a, Erp29, Erp44, Errfi1, Esco1, Espn, Esrra, Esyt2,
Etf1, Etfb, Etfdh, Etfrf1, Etv1, Etv4, Etv6, Evpl, Ewsr1, Exd1, Exoc4, Exoc8, Exog, Exosc1, Exosc2, Exosc3, Exosc4, Exosc5, Exosc7, Exosc8, Ext2, Ezh1, Ezh2, F11r, Fadd,
Fads1, Fads6, Faf2, Faim, Fam111a, Fam120c, Fam131a, Fam135a, Fam151b, Fam168b, Fam174a, Fam193a, Fam20b, Fam216a, Fam219a, Fam219b, Fam220a, Fam221a, Fam222b, Fam227a, Fam227b, Fam229b, Fam234b, Fam53a, Fam76b,
Fam78a, Fam98a, Fanca, Fancc, Fancl, Fancm, Fank1, Farsa, Farsb, Fastkd2, Fastkd3, Fau, Fbl, Fbxl17, Fbxl19, Fbxl8, Fbxo30, Fbxo31, Fbxo38, Fbxo40, Fbxo42, Fbxo46, Fbxo5, Fbxo7, Fbxo9,
Fbxw11, Fbxw5, Fcho2, Fcrla, Fcsk, Fdps, Fdxacb1, Fdxr, Fem1al, Fem1c, Fen1, Ferry3, Fgf1, Fgf20, Fgf21, Fgf22, Fgfr1, Fgfr1op2, Fgfr2, Fhip1a, Fhip2a, Fignl1, Fip1l1, Fis1, Fitm2,
Fiz1, Fkbp1a, Fkbp3, Flnb, Flrt3, Flywch1, Flywch2, Fmc1, Fmn2, Fnbp4, Focad, Fosb, Foxa2, Foxa3, Foxj3, Foxp1, Fpgs, Frg2f1, Fryl, Fsd1l, Ftl1, Fundc1, Fut10, Fut8, Fxr2,
Fyn, Fyttd1, Fzd3, Fzd4, Fzr1, G2e3, G3bp2, Gabbr2, Gabpb1, Gabpb2, Gak, Galnt2, Galnt3, Gamt, Gapvd1, Garem1, Garin5a, Gars1, Gatad2a, Gatad2b, Gatd1, Gatd3a, Gcc2, Gcfc2, Gck,
Gcnt2, Gdi2, Gdpd1, Gemin2, Gemin4, Gen1, Get1, Gfm1, Gfod2, Gfpt1, Ggact, Ggct, Ggnbp1, Ggps1, Ghitm, Gid8, Gigyf2, Ginm1, Git1, Git2, Gjb3, Glmn, Glo1, Glrx3, Gls,
Gls2, Glud1, Gm10699, Gm10715, Gm10717, Gm10719, Gm10720, Gm10722, Gm10801, Gm10941, Gm11168, Gm11175, Gm19345, Gm20431, Gm20458, Gm20503, Gm21738, Gm21992, Gm27029, Gm28043, Gm28778, Gm37988, Gm42878, Gm43552, Gm43738,
Gm5113, Gm527, Gm5444, Gm5617, Gm5901, Gm9776, Gm9903, Gmcl1, Gmeb2, Gmnn, Gmpr, Gmps, Gna11, Gna15, Gnas, Gnb1, Gnb1l, Gne, Gng4, Gnpat, Gnpda2, Gnpnat1, Gnptg, Golga1, Golga2,
Golga7, Golim4, Golph3l, Gon4l, Gopc, Gorasp2, Got2, Gpaa1, Gpank1, Gpatch11, Gpatch8, Gpbp1, Gpbp1l1, Gpd1l, Gphn, Gpn3, Gpr137, Gpr157, Gpr180, Gpr19, Gpr3, Gpr85, Gprasp1, Gpsm1, Gpsm2,
Gpx4, Grb2, Grb7, Grhl2, Gria2, Grin1, Grina, Grk4, Grpel2, Grsf1, Gsdme, Gse1, Gsk3b, Gspt1, Gstm1, Gstm5, Gtf2b, Gtf2f1, Gtf2h1, Gtf2h4, Gtf2h5, Gtf2i, Gtf3a, Gtf3c1, Gtf3c3,
Gtpbp1, Gtpbp3, Gtpbp6, Gucd1, Guk1, Gzf1, H2ac20, H2aj, H2bc18, H2bc21, H2bc27, H3c1, H3c2, H6pd, Hacd2, Hacl2, Hagh, Haghl, Hamp, Hamp2, Hapln4, Harbi1, Haus3, Haus4, Haus6,
Haus7, Hbp1, Hbs1l, Hdac11, Hdac4, Hdhd2, Hdhd5, Hdlbp, Heatr3, Heatr5b, Hemk2, Hepacam2, Herc2, Herc4, Hes1, Hes6, Hexim1, Hexim2, Hgs, Hgsnat, Hibadh, Hif3a, Higd1a, Hilpda, Hinfp,
Hint1, Hint3, Hira, Hivep3, Hjurp, Hlcs, Hmbox1, Hmg20a, Hmg20b, Hmgb1, Hmgn1, Hmgxb3, Hmmr, Hmox2, Hnrnpa0, Hnrnpa1, Hnrnpa3, Hnrnpdl, Hnrnph1, Hnrnph3, Hnrnpm, Hnrnpu, Hoga1, Hook3, Hoxa1,
Hp1bp3, Hps5, Hps6, Hs1bp3, Hs2st1, Hsdl2, Hsf1, Hsf2, Hsp90aa1, Hsp90b1, Hspa13, Hspa14, Hspa4, Hspa8, Hspa9, Hspd1, Hspe1, Hsph1, Htra2, Huwe1, Hyls1, Hyou1, Iah1, Iapp, Iars2,
Iba57, Ice2, Idh3a, Ids, Iffo1, Ifnar1, Ifngr1, Ifrd2, Ift122, Ift140, Ift172, Ift20, Ift22, Ift25, Ift38, Ift46, Ift54, Ift56, Ift80, Iftap, Ighmbp2, Ighv1-67, Ighv8-5, Igsf8, Igsf9b,
Ihh, Ikbip, Ikzf5, Il15ra, Il1r1, Il4i1, Ilkap, Ilrun, Immt, Imp4, Incenp, Ing1, Ing2, Ing3, Ing4, Ing5, Inhbe, Ino80, Inpp1, Inpp4a, Inpp5k, Inppl1, Insig2, Insr, Ints1,
Ints10, Ints11, Ints2, Ints3, Ints5, Ints7, Ints9, Invs, Ip6k1, Ipmk, Ipo9, Ipp, Iqcc, Iqce, Iqgap1, Ireb2, Irf2bp2, Irf2bpl, Irf3, Irf7, Irgq, Isca1, Iscu, Isg20, Isg20l2,
Isy1, Isyna1, Itch, Itgb1bp1, Itgb2l, Itgb3bp, Itln1, Itpr1, Itpripl1, Ivns1abp, Izumo4, Jag2, Jakmip1, Jam3, Jazf1, Jmjd1c, Jmjd4, Jmjd6, Josd2, Jpt1, Jpt2, Jtb, Jun, Kansl1, Kansl3,
Kat2a, Kat7, Katna1, Katnip, Kazn, Kbtbd11, Kbtbd2, Kbtbd3, Kcnab2, Kcnc1, Kcnip2, Kctd13, Kctd18, Kctd7, Kdm1a, Kdm1b, Kdm3a, Kdm4a, Kdm4c, Kdm5a, Kdm5c, Kdm6b, Kdsr, Khdc4, Khdrbs1,
Khdrbs2, Khsrp, Kiaa0100, Kif12, Kif18b, Kif3a, Kif5b, Kif5c, Kifap3, Kifc1, Kifc5b, Kin, Kiz, Klc3, Klf13, Klf16, Klf4, Klf5, Klhdc1, Klhdc3, Klhl10, Klhl11, Klhl22, Klhl38, Kmt2e,
Kmt5c, Knl1, Kpna1, Kpnb1, Krabd3, Krcc1, Kremen1, Kri1, Krt18, Krt39, Krtap17-1, Krtcap2, Ksr2, Kxd1, Ky, L3mbtl3, Lamc1, Lamtor2, Lamtor3, Lamtor4, Lancl2, Large2, Larp7, Lars1, Las1l,
Lasp1, Lca5l, Lcmt2, Ldah, Ldb1, Ldha, Lemd2, Leng8, Letmd1, Lgmn, Lhx2, Lifr, Lig4, Limk1, Lin54, Lin7b, Lipt2, Litaf, Llgl2, Lmbrd1, Lmf1, Lmna, Lmo7, Lnx2, Lpcat1,
Lrch3, Lrig1, Lrp8, Lrrc18, Lrrc20, Lrrc27, Lrrc41, Lrrc42, Lrrc46, Lrrc61, Lrrc75b, Lrrc8a, Lrrc8b, Lrrn3, Lrwd1, Lsg1, Lsm1, Lsm11, Lsm14b, Lsm2, Lsm4, Lsm5, Lsm7, Lss, LTO1,
Lyar, Lypd9, Lypla1, Lyplal1, Lyrm2, Lyrm7, Lyrm9, Lysmd2, Lyst, Macir, Macrod1, Macrod2, Mad2l1, Mafg, Mageb3, Maged1, Maged2, Mageh1, Magi1, Magi2, Magoh, Magt1, Maip1, Mak16, Maml3,
Mamstr, Man1b1, Man2c1, Map1a, Map1lc3a, Map1lc3b, Map2k2, Map2k4, Map2k7, Map3k10, Map3k11, Map3k14, Map3k2, Map4, Map4k1, Map4k4, Map6d1, Map7d2, Mapda, Mapk1ip1, Mapk7, Mapk8ip1, Mapkap1, Mapkapk5, Mapkbp1,
Mapre2, Mapre3, Mapt, Marchf11, Marchf5, Marchf9, Mars2, Matcap1, Max, Mbd2, Mbd3, Mbd4, Mbd6, Mblac1, Mboat7, Mbp, Mbtd1, Mbtps1, Mcat, Mccc1, Mccc2, Mcee, Mcm4, Mcm6, Mcmbp,
Mcoln1, Mcph1, Mdga1, Mdh1b, Mdh2, Mea1, Mecp2, Med1, Med11, Med16, Med17, Med18, Med21, Med22, Med24, Med25, Med28, Med31, Med7, Mef2b, Megf8, Meig1, Mepce, Mesd, Mettl13,
Mettl15, Mettl16, Mettl21a, Mettl22, Mettl23, Mettl25b, Mettl26, Mettl28, Mettl4, Mettl8, Mex3b, Mex3c, Mfap1a, Mfap1b, Mfhas1, Mfsd11, Mga, Mgat1, Mgat3, Mgll, Mgme1, Mgst3, Mia3, Mib1, Mib2,
Mical1, Mical2, Mid1, Mideas, Mief2, Miga1, Miga2, Mink1, Mipol1, Mis18a, Mis18bp1, Mitd1, Mkks, Mknk1, Mknk2, Mkrn3, Mks1, Mlec, Mlh1, Mlh3, Mllt10, Mllt3, Mlx, Mmaa, Mmachc,
Mmgt1, Mms19, Mnd1, Mnt, Mob1a, Mob3a, Mocs2, Mok, Mon2, Morc3, Morf4l1, Morn1, Morn5, Mospd3, Mpc2, Mpdu1, Mpg, Mphosph10, Mphosph6, Mphosph9, Mpv17, Mpzl3, Mreg, Mrgbp, Mri1,
Mroh1, Mrpl1, Mrpl10, Mrpl12, Mrpl14, Mrpl17, Mrpl18, Mrpl21, Mrpl24, Mrpl30, Mrpl32, Mrpl39, Mrpl40, Mrpl44, Mrpl45, Mrpl48, Mrpl49, Mrpl57, Mrpl9, Mrps14, Mrps16, Mrps17, Mrps18a, Mrps18b, Mrps24,
Mrps26, Mrps31, Mrps6, Mrps9, Mrrf, Mrs2, Mrtfb, Msh2, Msh3, Msl2, Msmo1, Msto1, Msx1, Mt2, Mtch2, Mtf2, Mtfmt, Mtfr1, Mtfr1l, Mtfr2, Mtg1, Mtg2, Mthfd1, Mthfsd, Mtln,
Mtmr2, Mtmr6, Mtmr7, Mtnap1, Mtnd1, Mtnd5, Mtnd6, Mto1, Mtres1, Mtrr, Mtus2, Muc5b, Mutyh, Mvb12a, Mvd, Mxd3, Mybbp1a, Mybl2, Mybpc1, Mycbp, Mycbp2, Myd88, Mydgf, Myh9, Myl12a,
Myl6b, Mylk, Mynn, Myo10, Myo6, Myo9a, Myom2, Myorg, Mypop, Myt1, Myt1l, Mzf1, Mzt2, N4bp1, Naa12, Naa16, Naa25, Naa35, Naa40, Naa50, Nab2, Nadk, Nadk2, Nadsyn1, Nae1,
Nagk, Naglu, Nampt, Nanos1, Nanp, Nap1l1, Nap1l4, Napb, Napepld, Napg, Narf, Nat10, Nat9, Natd1, Naxe, Nbea, Nbeal1, Nbr1, Ncald, Ncam1, Ncan, Ncapg2, Ncaph, Ncbp1, Nck1,
Ncoa7, Ncs1, Ndel1, Ndrg3, Ndrg4, Ndufa11, Ndufa13, Ndufa5, Ndufa6, Ndufa8, Ndufa9, Ndufab1, Ndufaf3, Ndufaf4, Ndufb10, Ndufb2, Ndufb4, Ndufb6, Ndufb8, Ndufc1, Ndufs2, Ndufs5, Ndufv1, Ndufv3, Necap2,
Nedd4, Nefl, Negr1, Nek4, Nelfcd, Nelfe, Nemf, Nemp1, Neu1, Neu3, Neurl1a, Neurod1, Nf1, Nfkb2, Nfkbil1, Nfu1, Nfxl1, Nfya, Nhlrc1, Nhsl2, Nicol1, Nif3l1, Ninl, Nipsnap3b, Nisch,
Nit1, Nit2, Nkapd1, Nktr, Nlk, Nmbr, Noa1, Nob1, Noct, Nol4l, Nolc1, Nomo1, Nono, Nop14, Nop56, Nopchap1, Nova2, Npat, Npc1, Nphp3, Nphp4, Nploc4, Npm1, Nprl2, Nprl3,
Nr1d1, Nr2c1, Nrf1, Nrsn1, Nrxn1, Nsmce3, Nsmce4a, Nsun2, Nt5c2, Nt5c3, Nt5c3b, Nt5m, Nthl1, Ntn3, Ntng2, Ntpcr, Nuak1, Nubp1, Nucks1, Nucleolin, Nudcd2, Nudt13, Nudt16l1, Nudt17, Nudt19,
Nudt2, Nudt3, Nudt4, Nudt9, Nuf2, Numb, Nup107, Nup214, Nup35, Nup50, Nup58, Nup85, Nvl, Nwd1, Nxf1, Nxn, Nxpe3, Nxt1, Nyap1, Oacyl, Oard1, Oasl1, Oaz1, Oaz2, Obsl1,
Ocel1, Ocln, Ocstamp, Odad1, Odad3, Odad4, Odc1, Odr4, Oga, Ogdh, Ogfr, Ogg1, Ogt, Ola1, Opa1, Or10g7, Or5p56, Orc2, Orc3, Ormdl1, Ormdl2, Osbpl5, Oser1, Osgin2, Ost4,
Otud1, Otud3, Otud4, Otud6b, Otulin, Otulinl, Oxa1l, Oxnad1, P3h1, P4ha1, P4hb, Pa2g4, Pabir1, Pabir2, Pabpc1, Pabpc1l, Pacc1, Pacrg, Pacsin1, Pafah2, Pag1, Pagr1a, Pagr1b, Paics, Paip1,
Paip2, Palb2, Pals1, Pam16, Pan3, Pank2, Papola, Papss1, Pard3, Pard6b, Park7, Parn, Parp2, Parp3, Parp6, Pars2, Pask, Pate2, Patl1, Pax6, Paxbp1, Pbdc1, Pbld1, Pbld2, Pbx4,
Pcbp1, Pcbp3, Pcca, Pccb, Pcdh1, Pcdh9, Pcdhgc3, Pcgf1, Pcgf3, Pcgf6, Pcid2, Pcif1, Pcmt1, Pcmtd1, Pcmtd2, Pcna, Pcnx3, Pcnx4, Pcyox1, Pcyox1l, Pcyt2, Pdcd10, Pdcd5, Pdcd6ip, Pdcl3,
Pde1c, Pde4b, Pde4d, Pde4dip, Pde5a, Pde6d, Pde8a, Pdhb, Pdhx, Pdia4, Pdia5, Pdk1, Pdp1, Pdrg1, Pds5b, Pdss1, Pdxdc1, Pdxk, Pdzd2, Pdzd4, Pdzd7, Peak1, Pebp1, Peds1, Peli1,
Pelo, Pelp1, Per1, Pex1, Pex10, Pex11g, Pex12, Pex26, Pex5, Pex5l, Pex7, Pfdn1, Pfdn2, Pfkfb4, Pfn1, Pgam1, Pgap1, Pgap3, Pgbd5, Pgls, Pgp, Pgrmc2, Phactr3, Phactr4, Phax,
Phb2, Phf1, Phf12, Phf19, Phf20, Phf21b, Phf3, Phf8, Phlda3, Phospho2, Phtf1, Phtf2, Phyhipl, Pi4k2a, Pi4ka, Pias1, Pias4, Picalm, Pigf, Pigl, Pigp, Pigs, Pigu, Pigx, Pih1d1,
Pih1d2, Pik3ca, Pik3r1, Pik3r2, Pik3r3, Pim3, Pin1, Pink1, Pip4k2c, Pip5k1a, Pithd1, Pitpnb, Pkd1, Pkd2l2, Pkdcc, Pkib, Pkmyt1, Pkn3, Pknox1, Pla2g12a, Pla2g2c, Plaa, Plcb4, Plcg1, Plek2,
Plekha1, Plekha8, Plekhb1, Plekhb2, Plekhj1, Plekhm3, Plk4, Plk5, Plod2, Plod3, Plpp6, Plppr2, Plrg1, Pls3, Plscr3, Plxna2, Pmm1, Pmpca, Pms1, Pms2, Pnkd, Pnkp, Pnma8a, Pnn, Pno1,
Pnrc1, Poc5, Pofut2, Pofut4, Poglut1, Poglut2, Pola1, Pola2, Pold2, Polg2, Polh, Poli, Polk, Poln, Polr1a, Polr1d, Polr2a, Polr2b, Polr2e, Polr2f, Polr2h, Polr2i, Polr2j, Polr3k, Polrmt,
Pomc, Pomgnt2, Pomt1, Pomt2, Pop1, Pop4, Pop5, Pop7, Popdc2, Pot1a, Pou2f1, Pou6f2, Ppa1, Ppargc1a, Ppat, Ppdpf, Ppfia1, Ppib, Ppid, Ppig, Ppil3, Ppil4, Ppl, Ppm1b, Ppm1d,
Ppm1f, Ppp1cb, Ppp1cc, Ppp1r10, Ppp1r12b, Ppp1r15b, Ppp1r21, Ppp1r37, Ppp1r3e, Ppp1r7, Ppp1r8, Ppp2ca, Ppp2r2d, Ppp2r3d, Ppp2r5d, Ppp3cc, Ppp3r1, Ppp4r2, Ppp4r3a, Ppp4r3b, Ppp6r1, Ppt1, Praf2, Prcc, Prdm15,
Prdm4, Prdm6, Prdx6, Preb, Prelid3b, Prim1, Prkag2, Prkar1a, Prkar2a, Prkca, Prkce, Prkcsh, Prkdc, Prkn, Prkrip1, Prmt2, Prmt3, Prmt5, Prmt6, Prmt9, Prpf3, Prpf31, Prpf38b, Prpf39, Prpf4,
Prpf40b, Prpf6, Prps1l3, Prpsap1, Prr14l, Prrc2a, Prrc2c, Prxl2b, Prxl2c, Psap, Psenen, Psma1, Psma2, Psma4, Psmb3, Psmb9, Psmc2, Psmc4, Psmd14, Psmd2, Psmd5, Psme2, Psme3, Psmg1, Psmg4,
Pspc1, Psph, Pstk, Ptbp3, Ptcd1, Ptcd3, Ptges2, Ptges3, Ptges3l, Ptgr2, Ptgs1, Ptk2, Ptma, Ptp4a1, Ptp4a2, Ptpa, Ptpn23, Ptpn4, Ptprg, Ptprs, Pts, Pttg1ip, Purg, Pus3, Pusl1,
Pwp1, Pxmp4, Qdpr, Qpctl, Qsox2, Qtrt2, Rab10, Rab14, Rab18, Rab1a, Rab1b, Rab23, Rab30, Rab35, Rab39a, Rab3a, Rab3b, Rab3gap2, Rab5a, Rab5if, Rab6a, Rab7, Rab8a, Rabep1, Rabggtb,
Rabif, Rabl2, Rabl6, Rad21, Rad23a, Rad23b, Rad51, Rad51ap1, Rad51b, Rad54b, Radx, Rae1, Raf1, Ralbp1, Ralgapa2, Ralgapb, Ralgps1, Ramacl, Ran, Ranbp1, Ranbp2, Ranbp3, Rangap1, Rap1gap, Rapgef6,
Rarg, Rars2, Rasa1, Rasal3, Rassf1, Rb1cc1, Rbak, Rbbp4, Rbbp6, Rbbp7, Rbfox2, Rbks, Rbm12b2, Rbm15, Rbm17, Rbm18, Rbm19, Rbm25, Rbm33, Rbm34, Rbm41, Rbm48, Rbm4b, Rbm5, Rbm7,
Rbpj, Rbsn, Rbx1, Rc3h2, Rcan3, Rcbtb2, Rcc1, Rcc1l, Rccd1, Rdh13, Rdm1, Rec8, Recql5, Reep4, Rela, Relt, Rep15, Repin1, Rer1, Resp18, Retreg1, Retreg2, Retreg3, Rexo2, Rexo4,
Rfc1, Rfc2, Rfesd, Rfwd3, Rfxank, Rfxap, Rgl1, Rhbdd1, Rhbdd3, Rhbdf2, Rhno1, Rhob, Rhpn1, Rida, Rimbp2, Riox1, Rit2, Rita1, Rmnd1, Rmnd5a, Rnaseh2a, Rnf111, Rnf113a2, Rnf126, Rnf130,
Rnf14, Rnf149, Rnf167, Rnf170, Rnf19b, Rnf216, Rnf227, Rnf31, Rnf32, Rnf38, Rnf39, Rnf4, Rnf40, Rnf43, Rnf5, Rnf6, Rnf8, Rnft2, Rnps1, Rock1, Rock2, Ropn1l, Rpa1, Rpap2, Rpap3,
Rpf1, Rpf2, Rpia, Rpl10, Rpl10a, Rpl14, Rpl19, Rpl22, Rpl22l1, Rpl23, Rpl27, Rpl3, Rpl35, Rpl37a, Rpl5, Rpl7, Rpl7a, Rpl7l1, Rpp25l, Rpp30, Rpp38, Rpp40, Rprd2, Rps10, Rps12,
Rps15, Rps16, Rps17, Rps25, Rps26, Rps29, Rps4x, Rps5, Rps6, Rps6ka5, Rps6kb1, Rps9, Rpsa, Rpusd1, Rpusd3, Rpusd4, Rrbp1, Rrm1, Rrm2, Rrm2b, Rrp1b, Rrp9, Rsbn1, Rsl1d1, Rsl24d1,
Rsrc1, Rsrp1, Rtca, Rtcb, Rtn3, Rtp2, Rubcn, Rusc1, Ruvbl1, Rwdd2b, Rxrb, Sacm1l, Sacs, Sae1, Safb, Safb2, Samd10, Samd14, Samd3, Samhd1, Sap30, Sap30bp, Sarm1, Sarnp, Sars1,
Sart1, Sart3, Saxo2, Saxo6, Saysd1, Sbds, Sbf1, Sc5d, Scaf1, Scai, Scamp2, Scamp3, Scamp4, Scap, Sccpdh, Scfd2, Sclt1, Scn3b, Scn5a, Scoc, Scpep1, Scrn2, Scrn3, Sdcbp, Sdccag8,
Sdf4, Sdha, Sdhaf4, Sdhd, Sdk1, Sdr39u1, Sec11a, Sec11c, Sec14l1, Sec16a, Sec16b, Sec23ip, Sec24a, Sec24c, Sec61a1, Sec61b, Seh1l, Selenbp1, Selenof, Selenoi, Selenos, Selenot, Selenow, Sem1, Senp2,
Senp3, Senp8, Sepsecs, Septin2, Serac1, Serbp1, Serinc1, Serp1, Serpina1f, Serpini1, Sertad1, Sesn1, Sesn2, Set, Setd1a, Setd5, Setd6, Sez6l2, Sf1, Sf3a2, Sf3a3, Sf3b1, Sfi1, Sfpq, Sft2d1,
Sft2d2, Sfxn2, Sfxn3, Sgf29, Sgk3, Sgms1, Sgo1, Sgo2, Sgsm3, Sgta, Sh2b1, Sh3bgr, Sh3bgrl3, Sh3bp5l, Sh3gl1, Sh3gl3, Sh3yl1, Shank1, Shb, Shc1, Shisa9, Shld2, Shmt1, Shmt2, Shprh,
Siah2, Sike1, Sil1, Sinhcaf, Sir2l1, Siral2, Sirt4, Sirt7, Siva1, Six1, Six6, Ska3, Skap2, Skic2, Skic3, Slain1, Slbp, Slc12a4, Slc14a2, Slc16a1, Slc16a11, Slc16a13, Slc18a1, Slc1a5, Slc20a1,
Slc25a10, Slc25a11, Slc25a12, Slc25a19, Slc25a22, Slc25a25, Slc25a3, Slc25a32, Slc25a36, Slc27a4, Slc2a1, Slc2a5, Slc30a5, Slc30a6, Slc33a1, Slc33a2, Slc35a4, Slc35a5, Slc35b1, Slc35b3, Slc35b4, Slc35d1, Slc35e3, Slc38a12, Slc39a14,
Slc39a6, Slc39a7, Slc3a2, Slc41a2, Slc44a3, Slc45a4, Slc4a2, Slc5a3, Slc60a2b, Slc68a1, Slc6a9, Slc71a2, Slc7a1, Slc7a6, Slc9a1, Slc9a7, Slc9d1, Slco4a1, Slmap, Sltm, Slx4, Slx4ip, Slx9, Smad4, Smap2,
Smarca4, Smarca5, Smarcal1, Smarcb1, Smarcc1, Smarcd3, Smc4, Smc5, Smc6, Smchd1, Smdt1, Smg6, Smg9, Smim11, Smim13, Smim14, Smim7, Smurf1, Smurf2, Smyd3, Smyd4, Snai3, Snap23, Snap29, Snap47,
Snapc3, Snd1, Snrk, Snrnp200, Snrnp25, Snrnp35, Snrnp70, Snrpc, Snrpd2, Snrpd3, Snrpf, Snupn, Snw1, Snx1, Snx10, Snx12, Snx14, Snx16, Snx17, Snx3, Snx4, Snx5, Socs4, Socs7, Sorbs2,
Sox4, Spag5, Spag9, Spast, Spata31e2, Spata6l, Spc24, Spcs3, Spdl1, Spdye4b, Specc1l, Speg, Spg11, Spg7, Spink10, Spint2, Spop, Sppl2b, Sppl3, Spr, Spred2, Sprtn, Spry4, Spryd7, Spsb4,
Sptssa, Spty2d1, Sra1, Srcap, Srd5a1, Srfbp1, Srm, Srp14, Srpk1, Srpk2, Srr, Srrm1, Srrm2, Srrm4, Srsf1, Srsf10, Srsf11, Srsf2, Srsf5, Srsf9, Ssbp3, Ssc4d, Ssmem1, Ssna1, Ssr3,
Ssrp1, Ssu72, Ssx2ip, St18, St6galnac4, St8sia3, St8sia4, Stag1, Stard4, Stard5, Stard7, Stau1, Stil, Stim2, Stip1, Stk11, Stk25, Stk3, Stk32c, Stn1, Ston1, Stox1, Strada, Stradb, Strap,
Strn3, Stt3b, Stx12, Stx17, Stx18, Stx2, Stx6, Stx7, Stx8, Stxbp1, Stxbp2, Styxl1, Sucla2, Suco, Sufu, Sugp2, Sumf2, Sun1, Supt3, Supt4a, Supv3l1, Surf6, Susd6, Suv39h2, Svil,
Swi5, Swt1, Sympk, Syn1, Syngr4, Synpo, Sypl1, Sys1, Syt11, Syt13, Szrd1, Tacc3, Tada2b, Tada3, Taf12, Taf13, Taf15, Taf1a, Taf4, Taf4b, Taf5, Taf6, Taf7, Taok1, Taok2,
Tap1, Tarbp1, Tarbp2, Tardbp, Tars1, Tars2, Tasor2, Tax1bp1, Tax1bp3, Tbc1d10b, Tbc1d13, Tbc1d15, Tbc1d17, Tbc1d2, Tbc1d20, Tbc1d22a, Tbc1d24, Tbc1d25, Tbc1d32, Tbc1d5, Tbc1d7, Tbc1d8, Tbca, Tbcb, Tbcd,
Tbkbp1, Tbl1xr1, Tbl2, Tbx19, Tcaim, Tcea1, Tcea2, Tcf19, Tcf25, Tcf4, Tcof1, Tcp1, Tdg, Tdp2, Tdrd3, Tdrd7, Tdrp, Tecpr1, Tedc1, Tef, Telo2, Tenm3, Tenm4, Tent2, Tent4a,
Tent5a, Tent5c, Terf1, Tesk1, Tex26, Tex264, Tex30, Tfb2m, Tfcp2, Tfg, Tfpt, Tfrc, Tgfbrap1, Tgif1, Thap12, Thap4, Thap7, Them4, Thg1l, Thnsl1, Thoc1, Thoc3, Thop1, Thra, Thtpa,
Thumpd3, Tia1, Ticrr, Tigar, Tigd2, Tigd3, Tigd5, Timm13, Timm21, Timm29, Timm44, Timm8b, Tiprl, Tk1, Tlcd1, Tle1, Tle4, Tlr5, Tm2d2, Tm9sf2, Tmbim1, Tmbim4, Tmbim6, Tmcc1, Tmcc2,
Tmcc3, Tmco1, Tmed3, Tmed4, Tmed5, Tmed9, Tmem101, Tmem106b, Tmem106c, Tmem107, Tmem109, Tmem115, Tmem116, Tmem120b, Tmem123, Tmem127, Tmem129, Tmem130, Tmem131, Tmem143, Tmem147, Tmem163, Tmem167b, Tmem170b, Tmem175,
Tmem176a, Tmem176b, Tmem177, Tmem179, Tmem185a, Tmem19, Tmem201, Tmem205, Tmem209, Tmem219, Tmem223, Tmem229b, Tmem237, Tmem258, Tmem33, Tmem37, Tmem38a, Tmem38b, Tmem39a, Tmem43, Tmem50a, Tmem60, Tmem63a, Tmem63b, Tmem65,
Tmem67, Tmem69, Tmem70, Tmem9, Tmem97, Tmem9b, Tmf1, Tmie, Tmod2, Tmpo, Tmx1, Tmx3, Tnfaip1, Tnfrsf9, Tnik, Tnks2, Tnni1, Tnpo1, Tnrc6c, Tnxb, Toe1, Tollip, Tom1l2, Tomm20, Tomm40,
Tomm40l, Tomm7, Top1, Top1mt, Top3b, Top6bl, Topors, Tor1a, Tor1aip1, Tor1aip2, Tor1b, Tox, Tpcn1, Tpd52, Tpgs1, Tpk1, Tpm1, Tpmt, Tpp2, Tpr, Tpra1, Tprn, Tpst2, Tpt1, Tradd,
Trafd1, Trak2, Tram1, Trappc1, Trappc10, Trappc12, Trappc13, Trappc2b, Trappc9, Trib1, Trib2, Trim13, Trim23, Trim25, Trim32, Trim35, Trim37, Trim39, Trim46, Trim59, Trim65, Trip11, Trit1, Trmo, Trmt11,
Trmt13, Trmt1l, Trmt2a, Trmt2b, Trnau1ap, Trnt1, Trp53inp1, Trp53inp2, Trpc4ap, Trpm8, Trpv2, Tsacc, Tsc2, Tsen15, Tsen2, Tsen34, Tsen54, Tsfm, Tsga10, Tshz2, Tsnax, Tspyl4, Tsr3, Tssc4, Tstd2,
Ttbk2, Ttc13, Ttc22, Ttc3, Ttc33, Ttc38, Ttc39a, Ttc39b, Ttc41, Ttc9, Ttc9c, Ttf1, Ttll1, Ttll12, Ttll5, Ttpal, Tubb5, Tubd1, Tube1, Tubg1, Tubg2, Tubgcp2, Tubgcp3, Tusc3, Tvp23b,
Twf2, Txlna, Txndc11, Txndc12, Txndc15, Txndc9, Txnl4a, Txnrd1, Txnrd2, Tyw1, Tyw5, U2af1, U2af1l4, U2af2, Uap1, Uba2, Uba52, Ubac2, Ubap2, Ubb, Ube2c, Ube2d1, Ube2d2a, Ube2d3, Ube2f,
Ube2fb, Ube2g1, Ube2i, Ube2j2, Ube2k, Ube2m, Ube2s, Ube2t, Ube2v1, Ube3a, Ube3c, Ube4a, Ube4b, Ublcp1, Ubn2, Ubp1, Ubqln1, Ubqln4, Ubr2, Ubr4, Ubtd1, Ubxn2b, Ubxn7, Uchl3, Ufsp1,
Ufsp2, Uggt1, Uggt2, Ugp2, Ulbp1, Ulk1, Ulk2, Unc45a, Unc50, Unc5cl, Unc80, Unk, Upf1, Upf2, Uqcc1, Uqcc2, Uqcc5, Uqcc6, Uqcr10, Uqcr11, Uqcrb, Uqcrc1, Uqcrfs1, Uqcrh, Urgcp,
Uri1, Uros, Usf1, Usf3, Uso1, Usp1, Usp10, Usp12, Usp21, Usp22, Usp28, Usp31, Usp34, Usp36, Usp37, Usp38, Usp42, Usp5, Usp53, Usp8, Uspl1, Utp14b, Utp18, Utp23, Utp3,
Uvrag, Uvssa, Uxs1, Vamp3, Vapb, Vars2, Vash1, Vcf1, Vcf2, Vcpip1, Vcpkmt, Vdac1, Vdac2, Vdac3, Vgf, Vkorc1l1, Vma22, Vpreb1a, Vps11, Vps13a, Vps26c, Vps28, Vps33a, Vps37c, Vps4b,
Vps51, Vps8, Vrk1, Vrk3, Vta1, Vti1b, Vwa1, Vwa2, Vwa3b, Vwf, Wac, Wapl, Wars1, Wars2, Washc2, Wasl, Wbp11, Wbp1l, Wbp2, Wdfy1, Wdfy2, Wdhd1, Wdr1, Wdr11, Wdr12,
Wdr18, Wdr19, Wdr25, Wdr33, Wdr35, Wdr4, Wdr43, Wdr44, Wdr45b, Wdr5, Wdr5b, Wdr6, Wdr75, Wdr77, Wdr89, Wdr91, Wdsub1, Wdtc1, Wfdc16, Wfdc3, Wipf2, Wipi2, Wnk1, Wnt5b, Wrn,
Wrnip1, Wwox, Wwp1, Xbp1, Xkr7, Xpa, Xpnpep1, Xpo5, Xpot, Xrcc1, Xrcc2, Xrcc5, Xrn1, Yars2, Yeats4, Yes1, Yif1a, Yif1b, Yipf2, Yipf5, Yjefn3, Yju2b, Ykt6, Ylpm1, Yrdc,
Ythdc1, Ythdf1, Ywhae, Ywhag, Ywhah, Ywhaz, Zbed4, Zbed6, Zbtb14, Zbtb17, Zbtb18, Zbtb40, Zbtb41, Zbtb43, Zbtb44, Zbtb49, Zbtb8os, Zc3h10, Zc3h11a, Zc3h12b, Zc3h14, Zc3h15, Zc3h18, Zc3h3, Zc3h8,
Zcchc2, Zcchc7, Zcwpw1, Zdhhc12, Zdhhc16, Zdhhc24, Zdhhc3, Zdhhc8, Zeb1, Zfand3, Zfas1, Zfat, Zfhx4, Zfp1, Zfp113, Zfp119a, Zfp12, Zfp120, Zfp146, Zfp148, Zfp160, Zfp169, Zfp180, Zfp2, Zfp213,
Zfp217, Zfp24, Zfp248, Zfp251, Zfp281, Zfp287, Zfp292, Zfp30, Zfp318, Zfp322a, Zfp329, Zfp346, Zfp369, Zfp37, Zfp386, Zfp408, Zfp41, Zfp420, Zfp444, Zfp446, Zfp451, Zfp473, Zfp513, Zfp524, Zfp526,
Zfp60, Zfp617, Zfp623, Zfp638, Zfp639, Zfp644, Zfp652, Zfp653, Zfp661, Zfp664, Zfp672, Zfp68, Zfp687, Zfp692, Zfp696, Zfp709, Zfp712, Zfp719, Zfp740, Zfp784, Zfp786, Zfp787, Zfp790, Zfp791, Zfp810,
Zfp82, Zfp879, Zfp882, Zfp90, Zfp91, Zfp94, Zfp948, Zfp961, Zfyve16, Zfyve27, Zfyve28, Zgrf1, Zhx3, Zkscan16, Zmat2, Zmat5, Zmym1, Zmym4, Zmym6, Zmynd19, Znfx1, Zng1, Znhit1, Znhit2, Znrf2,
Zpbp2, Zranb1, Zrsr2-ps1, Zscan12, Zscan22, Zscan25, Zw10, Zwint, Zxdc
